GO term: negative regulation of MAP kinase activity
Species: Macaca mulatta
Database: Gene Ontology annotations
Description: Any process that stops, prevents, or reduces the frequency, rate or extent of MAP kinase activity.
Identifier: GO:0043407
Synonyms: down regulation of MAPK activity; down-regulation of MAPK activity; downregulation of MAPK activity; negative regulation of mitogen activated protein kinase activity; negative regulation of mitogen-activated protein kinase activity
Parent terms: is a regulation of MAP kinase activity; is a negative regulation of MAPK cascade; is a negative regulation of protein serine/threonine kinase activity
Child terms with annotated genes: negative regulation of JUN kinase activity (1)
Aspect: biological process
Evidence codes: ISS sequence or structural similarity

Genes annotated directly (1):
- ADIPOQ (adiponectin, C1Q and collagen domain containing): involved in, ISS

Further genes annotated to more specific terms (1):
AIDA
